# U12-type catalytic step 2 spliceosome

Organism: Mus musculus
Source: Gene Ontology annotations
Aspect: cellular component
Evidence codes: IBA biological aspect of ancestor; IEA electronic annotation; ISO sequence orthology

A spliceosomal complex that contains the U12, U5 and U6atac snRNPs bound to a splicing intermediate in which the first catalytic cleavage of the 5' splice site has occurred. The precise subunit composition differs significantly from that of the catalytic step 1, or activated, spliceosome, and includes many proteins in addition to those found in the U12, U5 and U6atac snRNPs.

Genes annotated directly (1):
- Rbm48 (RNA binding motif protein 48): part of, IBA; IEA; ISO

Genes annotated directly: part of, IEA; ISO (26):
Cwc15 Rbmx2 Crnkl1 Plrg1 Cript Snrnp40 Snip1 Sf3b3 Sf3b6 Scnm1 Bud13 Sf3b2 Armc7 Dhx16 Prpf8 Snrnp200 Cwc27 Snrpd3 Srrm2 Ppil2 Sf3b4 Gpkow Snrpd2 Phf5a Sf3b5
Snrpb

Genes annotated directly: part of, ISO (15):
- Cdc5l (cell division cycle 5-like)
- Cdc5lrt8 (cell division cycle 5 like, retrotransposed 8)
- Cdc5lrt9 (cell division cycle 5 like, retrotransposed 9)
- Cwc22 (CWC22 spliceosome-associated protein)
- Cwc22rt3 (CWC22 spliceosome-associated protein, retrotransposed 3)
- Eftud2 (elongation factor Tu GTP binding domain containing 2)
- Rnf113a1 (ring finger protein 113A1)
- Rnf113a2 (ring finger protein 113A2)
- Sf3b1 (splicing factor 3b, subunit 1)
- Snrpd1 (small nuclear ribonucleoprotein D1)
- Snrpe (small nuclear ribonucleoprotein E)
- Snrpf (small nuclear ribonucleoprotein polypeptide F)
- Snrpg (small nuclear ribonucleoprotein polypeptide G)
- Snw1 (SNW domain containing 1)
- Srrm1 (serine/arginine repetitive matrix 1)

Identifier: GO:0071018
Synonyms: minor catalytic step 2 spliceosome
Parent terms: is a U12-type spliceosomal complex; is a catalytic step 2 spliceosome
